Organism: Homo sapiens
Source: ChEA3 tissue library, other lower GI
Content: genes co-expressed with the factor in samples of this tissue

Co-expressed genes (300):
ADAM20 BMS1P17 RP5-1063M23.3 NOTCH2NLA ERVFRD-1 GANC MTHFD1P1 RP11-1023L17.1 SMG1P6 HLA-DPB2 IGSF5 SMG1P2 HLA-L DNM1P51 UHRF2P1 TTN TAOK1 CH17-472G23.4 SNX18P3 RP5-1021I20.4 RP1-131F15.2 SBF2 CTD-2311M21.2 KNOP1P2 RP11-815J4.6
PRDM7 RP11-275F13.3 CC2D2B TAC4 CLCP1 CTB-20D2.1 RP11-641C17.3 PPP2R2B OR51K1P RP11-504P24.3 NUTM2D SETMAR AC002429.5 GOLGA2P11 IGFL4 RPL3L GUSBP9 TPTEP1 DGKG SUMO2P8 COL19A1 GPATCH2L CSNK1G1 NPM1P26 RP11-726G1.1
CECR7 PHB1P12 TMC3 RP11-484L7.1 SCG3 ZNF808 ZRANB1 ANKRD20A19P KRT18P31 HAPSTR1 AKR1B15 LAMTOR5P1 ENPP7P10 LRRC37A16P CARINH XX-CR54.1 DET1 WHAMMP3 HNRNPA1P49 USP3 RPL13P4 RP11-9J18.1 DISC1 NBPF3 H2AZP3
SHQ1 RPL23AP17 FBXL13 NUDT3 DIP2C-AS1 ZNF442 AF131215.1 SMURF2 RP11-453N18.1 ENPP7P8 POLR1HASP NBEA SNRPCP4 RIC1 SCART1 ZNF805 GAN NUTM2B LRRC37BP1 FBXO25 SMG1P1 RAB27B BAALC RP11-266K4.1 LIMD1
SUGT1 HNRNPA1P68 TAF1 RP11-119D9.4 TESPA1 TULP4 NAALADL2 CDC42EP3P1 ADAT1 PARG CTC-527H23.1 FTH1P24 AC007677.2 ZNF518A TAS2R12P RP11-460I13.6 RP11-381O7.3 INSL6 MAGI2 SUZ12P1 GADL1 SMAD1 CASP8AP2 LINC00680 SPDYE2
TPH2 AC092835.2 ZNF839 TPTE2P2 AP000925.2 CTD-2116N17.1 TEX9 ALG1L2 BTBD9 STXBP5 CTD-2083E4.5 RP11-308D16.2 ZNF462 ANKEF1 ZNF512 ELOA TATDN1P1 RP11-144C15.1 RP11-106J23.1 ABL2 ZNF417 CCDC150P1 DYNAP ZNF101P2 FDPSP7
RP13-461N9.2 RPL23AP23 RP11-568G11.5 L3MBTL1 ARK2N PRPF18 AP000350.6 CSNK1A1 RPL23AP81 RP11-18B3.2 CSPG4P11 RPL7P25 CTTNBP2NL ERVW-1 FBXO24 ZNF154 SUGT1P3 NEGR1 EIF2AK3 ARHGAP11B GNRHR FSTL4 SRGAP2 ZNF267 RPS26P21
RP11-15B24.5 NBPF1 WDR7 STK4 MRPS31P5 BMS1 ZNF410 EIF4ENIF1 TANGO6 AL023806.1 BLID ZFP90 LRIG2 RPL23AP40 PARGP1 LINC00431 GCOM1 MCTP2 ALG10 TANC2 SNX18P1Y RBM15 DUXAP9 OR2A9P NPM1P19
NOL10 SMG1P4 B4GALNT2 KCNB1 C3orf38 RP11-98J23.2 SLC71A3P DHRS2 ZNF778 RP11-295P9.13 RPL38P3 BMS1P2 NFATC3 BMS1P1 RP1-128O3.5 MTND1P11 RSU1P3 MYO1H UNC80 ARIH1 NBPF12 ZNF460 TTC21B BX004987.1 OR2A7
HERC1 PTPN20 ANKRD6 PSPC1 RP11-1277A3.2 RGPD5 PRIM2 RP11-455G16.1 RP11-23J9.7 AC007326.1 ABCA9 RP11-317B17.4 SUGT1P1 SLC30A5 PDE4DIP BIRC6 RRN3P2 LRRC37A15P LONP2 LDHAL6B RP11-124L9.2 ZNF549 CEP164P1 CDH9 CTD-2554C21.2
KRT18P57 FAM91A1 KRTAP5-11 ZNF670-ZNF695 TTC6 NUTF2P3 RP11-497H16.7 OR2A1 ADAM20P1 WDFY3 SLC38A6 RPL23AP30 TIMM23B RP11-576N17.3 RP11-62H7.3 ST7 RP11-368J21.3 RPL30P2 TTBK2 ZNF550 RP11-124L9.6 LRRC37A17P TMED11P HNRNPA1P53 PDK1
ZNF337 IGFL3 RP11-458D21.5 DCP1A STXBP4 OR52H2P AC006116.20 RP11-453E17.3 SPINK7 PLGLB1 RP11-43F13.1 MFSD11 RP11-55J15.2 METTL21EP SNX18P9 YTHDF3 CH17-472G23.2 STAM CTD-2560C21.1 HEATR4 AKAP13 NUTM2G THADA HMGN2P30 ZNF845

Transcription factor: HMBOX1 (homeobox containing 1)
